Organism: Dictyostelium discoideum
Source: Gene Ontology annotations
Aspect: biological process
Evidence codes: IBA biological aspect of ancestor; IDA direct assay; IEA electronic annotation; IMP mutant phenotype

Genes annotated directly (15):
- rapA (Ras GTPase): acts upstream of or within, IMP PMID:17371831
- pirA (component of SCAR regulatory complex): involved in, IEA
- DDB_G0272811 (WASP-related protein): acts upstream of or within, IMP PMID:23791739
- arcE (actin related protein 2/3 complex, 16 kDa subunit): involved in, IEA
- racE (Rho GTPase): involved in, IMP PMID:38405988; IEA
- DDB_G0277615 (ADF/cofilin-like domain-containing protein): involved in, IBA; IEA
- lrrA (leucine-rich repeat-containing protein): acts upstream of or within, IMP PMID:16051212
- gefA (Ras guanine nucleotide exchange factor): involved in, IMP PMID:39990466
- DDB_G0295683 (LIM-type zinc finger-containing protein): involved in, IBA; IEA
- fam49 (FAM49 family protein): involved in, IEA
- nfaA (Ras GTPase activation domain-containing protein): acts upstream of or within, IMP PMID:18948008
- racH (Rho GTPase): acts upstream of or within, IMP PMID:17004322 | involved in, IEA
- ngap (C2 domain-containing protein): involved in, IMP PMID:39990466
- DDB_G0288147 (PKC domain-containing protein, PE/DAG binding): acts upstream of or within, IMP PMID:26183108
- coaA (actin binding protein): involved in, IDA PMID:7589554; IBA; IEA

Genes annotated directly: involved in, IBA (6):
abpE-2, abpE-1, DDB_G0270132, DDB_G0283837, DDB_G0270134, DDB_G0290593

Further genes annotated to more specific terms (39):
- acpA (subunit of heterodimeric actin capping protein cap32/34)
- acpB (subunit of heterodimeric actin capping protein cap32/34)
- DDB_G0268038 (hypothetical protein)
- DDB_G0271812 (hypothetical protein)
- DDB_G0276221 (hypothetical protein)
- DDB_G0283827 (WASP-related protein)
- DDB_G0287875 (ras association domain-containing protein)
- DDB_G0288529 (hypothetical protein)
- elmoA (engulfment and cell motility ELM family protein)
- forG (actin binding protein)
- forH (actin binding protein)
- gapA (IQGAP-related protein)
- gnrA (gelsolin-related protein)
- gnrB (gelsolin-related protein)
- gnrC (gelsolin-related protein)
- gpbA (G protein b)
- grlL (G-protein-coupled receptor family 3 protein 11)
- gxcM (DH domain-containing protein)
- lst8 (WD40 repeat-containing protein)
- mhcA (myosin II heavy chain)
- napA (component of SCAR regulatory complex)
- nhe1 (Na-H exchanger)
- pdeD (beta-lactamase domain-containing protein)
- proA (profilin I)
- proB (profilin II)
- proC (profilin III)
- rac1A (Rho GTPase)
- rac1B (Rho GTPase)
- racC (Rho GTPase)
- rapgap1 (RapGAP/RanGAP domain-containing protein)
- scrA (hypothetical protein)
- sevA (hypothetical protein)
- tsuA (ULK family protein kinase)
- twfA (A6 family protein kinase)
- vilA (hypothetical protein)
- vilB (hypothetical protein)
- vilC (hypothetical protein)
- vilD (hypothetical protein)
- wasA (Wiscott-Aldrich syndrome protein)

GO term: regulation of actin filament polymerization
Any process that modulates the frequency, rate or extent of the assembly of actin filaments by the addition of actin monomers to a filament.
Identifier: GO:0030833
Synonyms: regulation of actin polymerization
Parent terms: is a regulation of actin polymerization or depolymerization; is a regulation of protein polymerization
Regulates: regulates actin filament polymerization
Child terms with annotated genes: negative regulation of actin filament polymerization (23); positive regulation of actin filament polymerization (19); regulation of barbed-end actin filament capping (2)
